Organism: Homo sapiens
Source: MSigDB 2026.2.Hs, GO biological process

Members (32):
- ABCA7 (ATP binding cassette subfamily A member 7)
- GDPD5 (glycerophosphodiester phosphodiesterase domain containing 5)
- AGO2 (argonaute RISC catalytic component 2)
- ITM2A (integral membrane protein 2A)
- MIR101-1 (microRNA 101-1)
- MESD (mesoderm development LRP chaperone)
- MIR106A (microRNA 106a)
- ITM2C (integral membrane protein 2C)
- SLC2A10 (solute carrier family 2 member 10)
- MIR298 (microRNA 298)
- ACOT8 (acyl-CoA thioesterase 8)
- MIR520C (microRNA 520c)
- ADAM10 (ADAM metallopeptidase domain 10)
- MEST (mesoderm specific transcript)
- FAM20B (FAM20B glycosaminoglycan xylosylkinase)
- MGAT4D (MGAT4 family member D)
- JAK3 (Janus kinase 3)
- ITM2B (integral membrane protein 2B)
- APCS (amyloid P component, serum)
- CST3 (cystatin C)
- MIR644A (microRNA 644a)
- MIR20A (microRNA 20a)
- MIR323A (microRNA 323a)
- MIR17 (microRNA 17)
- HBEGF (heparin binding EGF like growth factor)
- MIR144 (microRNA 144)
- BACE2 (beta-secretase 2)
- MIR455 (microRNA 455)
- MIR147A (microRNA 147a)
- MIR31 (microRNA 31)
- PTX3 (pentraxin 3)
- MIR153-1 (microRNA 153-1)

Gene set: GOBP_NEGATIVE_REGULATION_OF_GLYCOPROTEIN_METABOLIC_PROCESS
negative regulation of glycoprotein metabolic process
Exact source: GO:1903019
